Term: adipose tissue
Species: Rattus norvegicus
Database: TISSUES (Jensen lab), knowledge channel; confidence from 1 to 5
Description: Connective tissue in which fat is stored and which has the cells distended by droplets of fat.
Identifier: BTO:0001487
Parent terms: is a connective tissue
Child terms with annotated genes: brown adipose tissue (8); fat pad (5); white adipose tissue (6)
Aspect: BrendaTissueOBO

Genes annotated directly: confidence 4, UniProtKB-RC (5):
Cav1, Ghr, Lipe, Pde3a, Pde3b

Further genes annotated to more specific terms (9):
Hba1, Adap2, Cox6a1, Srebf1, Ucp2, Cd36, Pparg, Hbb-b1, Aoc3
